achondrogenesis type II
Xenopus laevis, Alliance of Genome Resources disease annotations

An achondrogenesis that has material basis in mutations in the COL2A1 gene which results in underdeveloped lungs, hydrops fetalis, a prominent forehead and abnormal ossification of the located in vertebral column or located in pelvis.

Identifier: DOID:0080056
Synonyms: ACG2; achondrogenesis, Langer-Saldino type; achondrogenesis type 2; achondrogenesis type 2 or hypochondrogenesis; chondrogenesis imperfecta; Langer-Saldino achondrogenesis
Parent terms: is a autosomal dominant disease; is a achondrogenesis; is a achondroplasia
Evidence codes: IEA electronic annotation

Associated genes (2):
- col2a1.L (collagen, type II, alpha 1 L homeolog): implicated via orthology, IEA based on COL2A1 (Hsa)
- col2a1.S (collagen, type II, alpha 1 S homeolog): implicated via orthology, IEA based on COL2A1 (Hsa)
